# regulation of tumor necrosis factor production

Organism: Danio rerio
Source: ZFIN single-gene phenotypes, by affected structure or process
Aspect: biological process

Any process that modulates the frequency, rate or extent of tumor necrosis factor production.

Genes whose perturbation gives this phenotype (1):
- bmp6 (bone morphogenetic protein 6): (increased process quality) bmp6<hj2/hj2> ZDB-PUB-220602-13; (increased process quality) bmp6<hj1/hj1> ZDB-PUB-220602-13

Identifier: GO:0032680
Synonyms: regulation of cachectin production; regulation of TNF production; regulation of TNF-alpha production; regulation of tumor necrosis factor-alpha production
Parent terms: is a regulation of tumor necrosis factor superfamily cytokine production
Regulates: regulates tumor necrosis factor production
